Organism: Rattus norvegicus
Source: Alliance of Genome Resources disease annotations
Evidence codes: IEA electronic annotation; IMP mutant phenotype

Associated genes (3):
- Zpbp2 (zona pellucida binding protein 2): implicated via orthology, IEA based on ZPBP2 (Hsa)
- Pgap3 (post-GPI attachment to proteins phospholipase 3): implicated via orthology, IEA based on PGAP3 (Hsa)
- Ngf (nerve growth factor): implicated, IMP PMID:30681402

Further genes annotated to more specific terms (95):
- Nos1 (nitric oxide synthase 1)
- Bcl2 (BCL2, apoptosis regulator)
- Fas (Fas cell surface death receptor)
- Vdr (vitamin D receptor)
- Phf11 (PHD finger protein 11)
- Il5 (interleukin 5)
- RT1-CE2 (RT1 class I, locus CE2)
- RT1-Db1 (RT1 class II, locus Db1)
- Phf11b (PHD finger protein 11B)
- Ccr3 (C-C motif chemokine receptor 3)
- Cyp27b1 (cytochrome P450, family 27, subfamily b, polypeptide 1)
- Gc (vitamin D binding protein)
- Ctnna3 (catenin alpha 3)
- RT1-CE14 (RT1 class I, locus CE14)
- Cysltr2 (cysteinyl leukotriene receptor 2)
- Il17a (interleukin 17A)
- Ptgdrl1 (prostaglandin D2 receptor-like 1)
- Il1rl1 (interleukin 1 receptor-like 1)
- Ppia (peptidylprolyl isomerase A)
- RT1-M2 (RT1 class Ib, locus M2)
- Glcci1 (glucocorticoid induced 1)
- Il33 (interleukin 33)
- Lrrc3c (leucine rich repeat containing 3C)
- Ptgdr2 (prostaglandin D2 receptor 2)
- RT1-CE1 (RT1 class I, locus1)
- LOC100911252 (peptidyl-prolyl cis-trans isomerase A-like)
- Ltc4s (leukotriene C4 synthase)
- Phf11a (PHD finger protein 11A)
- Il6 (interleukin 6)
- Wdr36 (WD repeat domain 36)
- Ptger3 (prostaglandin E receptor 3)
- Adrb2 (adrenoceptor beta 2)
- Il7r (interleukin 7 receptor)
- Cacng6 (calcium voltage-gated channel auxiliary subunit gamma 6)
- Tap2 (transporter 2, ATP binding cassette subfamily B member)
- Stip1 (stress-induced phosphoprotein 1)
- RT1-CE11 (RT1 class I, locus CE11)
- RT1-S3 (RT1 class Ib, locus S3)
- RT1-Ha (RT1 class II, locus Ha)
- Ppial4d (peptidylprolyl isomerase A (cyclophilin A)-like 4D)
- RT1-Hb-ps1 (RT1 class II, locus Hb, pseudogene 1)
- RT1-Ba (RT1 class II, locus Ba)
- Ikzf3 (IKAROS family zinc finger 3)
- Pcdh1 (protocadherin 1)
- Ormdl3 (ORMDL sphingolipid biosynthesis regulator 3)
- Spink5 (serine peptidase inhibitor, Kazal type 5)
- Hlx (H2.0-like homeobox)
- Dennd1b (DENN domain containing 1B)
- Chit1 (chitinase 1)
- Ptgir (prostaglandin I2 receptor)
- Edn1 (endothelin 1)
- RT1-A2 (RT1 class Ia, locus A2)
- Timd4 (T-cell immunoglobulin and mucin domain containing 4)
- Faslg (Fas ligand)
- Rcbtb1 (RCC1 and BTB domain containing protein 1)
- Npsr1 (neuropeptide S receptor 1)
- Cysltr1 (cysteinyl leukotriene receptor 1)
- Epx (eosinophil peroxidase)
- Pkdcc (protein kinase domain containing, cytoplasmic)
- RT1-A1 (RT1 class Ia, locus A1)
- Ptgfr (prostaglandin F receptor)
- RT1-CE16 (RT1 class I, locus CE16)
- Ifngr2 (interferon gamma receptor 2)
- Trpv1 (transient receptor potential cation channel, subfamily V, member 1)
- Sema3d (semaphorin 3D)
- Il17f (interleukin 17F)
- Ptgs2 (prostaglandin-endoperoxide synthase 2)
- RT1-M10-ps4 (RT1 class I, locus M10, pseudogene 4)
- Adcy9 (adenylate cyclase 9)
- Fancc (FA complementation group C)
- Alox5 (arachidonate 5-lipoxygenase)
- Tnc (tenascin C)
- Ptger4 (prostaglandin E receptor 4)
- RT1-DOa (RT1 class II, locus DOa)
- Il4 (interleukin 4)
- Nfkbia (NFKB inhibitor alpha)
- RT1-Bb (RT1 class II, locus Bb)
- Nos2 (nitric oxide synthase 2)
- Rora (RAR-related orphan receptor A)
- Flg (filaggrin)
- RT1-B (RT1 class II, locus B)
- Pde4d (phosphodiesterase 4D)
- Trpa1 (transient receptor potential cation channel, subfamily A, member 1)
- Hspa1b (heat shock protein family A (Hsp70) member 1B)
- Cdhr3 (cadherin-related family member 3)
- Tbx21 (T-box transcription factor 21)
- Ptgdr (prostaglandin D2 receptor)
- Rnase3 (ribonuclease A family member 3)
- Hpgds (hematopoietic prostaglandin D synthase)
- Tacr1 (tachykinin receptor 1)
- Tbxa2r (thromboxane A2 receptor)
- Ccl5 (C-C motif chemokine ligand 5)
- Ptger2 (prostaglandin E receptor 2)
- RT1-Db2 (RT1 class II, locus Db2)
- H2-m10.6l (histocompatibility 2, M region locus 10.6 like)

Disease: chronic asthma
An asthma that is characterized by the development of persistent airway inflammation and recurrent attacks of breathlessness and wheezing, which vary in severity and frequency.
Identifier: DOID:0080809
Synonyms: chronic obstructive asthma; chronic obstructive asthma with acute exacerbation; chronic obstructive asthma with status asthmaticus
Parent terms: is a asthma
Child terms with annotated genes: extrinsic asthma (50); childhood-onset asthma (31); nocturnal asthma (2); intrinsic asthma (49)
